M15.90
Homo sapiens, BloodGen3 blood transcription modules

Module aggregate: A33
Method: co-expression across 16 blood transcriptome conditions

Genes (16):
LBR, YWHAZ, SNX20, SNAP23, HIF1A, PICALM, LOC644063, MAEA, VHL, CASP8, SON, RPS6KA3, LOC730996, LRRK2, LOC644330, ERBIN
